Organism: Arabidopsis thaliana
Source: Gene Ontology annotations
Aspect: biological process
Evidence codes: IBA biological aspect of ancestor; IMP mutant phenotype

Genes annotated directly (2):
- MSH1 (MUTL protein homolog 1): involved in, IBA
- AT1G31760 (SWIB/MDM2 domain superfamily protein): acts upstream of or within, IMP PMID:28420746

GO term: mitochondrial DNA repair
The process of restoring mitochondrial DNA after damage.
Identifier: GO:0043504
Parent terms: is a DNA repair; is a mitochondrial DNA metabolic process
